NEVUS COUNT OR CUTANEOUS MELANOMA
Homo sapiens, Enrichr library GWAS Catalog 2025

Set type: genes mapped to variants associated with a trait
Resource: https://www.ebi.ac.uk/gwas

Genes (54):
- AKAP12 (A-kinase anchoring protein 12)
- ANO9 (anoctamin 9)
- ASAP1 (ArfGAP with SH3 domain, ankyrin repeat and PH domain 1)
- ASIP (agouti signaling protein)
- ATM (ATM serine/threonine kinase)
- ATP11A (ATPase phospholipid transporting 11A)
- CASP8 (caspase 8)
- CCND1 (cyclin D1)
- CDH1 (cadherin 1)
- CDKAL1 (CDKAL1 threonylcarbamoyladenosine tRNA methylthiotransferase)
- CLPTM1L (CLPTM1 like)
- CYP1B1 (cytochrome P450 family 1 subfamily B member 1)
- DCST2 (DC-STAMP domain containing 2)
- DOCK8 (dedicator of cytokinesis 8)
- DSTYK (dual serine/threonine and tyrosine protein kinase)
- DTNB (dystrobrevin beta)
- FHIP2B (FHF complex subunit HOOK interacting protein 2B)
- FMN1 (formin 1)
- FTO (FTO alpha-ketoglutarate dependent dioxygenase)
- GPR37 (G protein-coupled receptor 37)
- GPRC5A (G protein-coupled receptor class C group 5 member A)
- HDAC4 (histone deacetylase 4)
- HERC2 (HECT and RLD domain containing E3 ubiquitin protein ligase 2)
- JARID2 (jumonji and AT-rich interaction domain containing 2)
- KIAA0930 (KIAA0930)
- MC1R (melanocortin 1 receptor)
- MFSD12 (major facilitator superfamily domain containing 12)
- MITF (melanocyte inducing transcription factor)
- MPHOSPH6 (M-phase phosphoprotein 6)
- MTAP (methylthioadenosine phosphorylase)
- MX2 (MX dynamin like GTPase 2)
- MYNN (myoneurin)
- NFIC (nuclear factor I C)
- NOTCH2 (notch receptor 2)
- PARP1 (poly(ADP-ribose) polymerase 1)
- PLA2G6 (phospholipase A2 group VI)
- PLXNB2 (plexin B2)
- PPARGC1B (PPARG coactivator 1 beta)
- RALY (RALY heterogeneous nuclear ribonucleoprotein)
- RAPGEF1 (Rap guanine nucleotide exchange factor 1)
- RTEL1 (regulator of telomere elongation helicase 1)
- SETDB1 (SET domain bifurcated histone lysine methyltransferase 1)
- SLC45A2 (solute carrier family 45 member 2)
- STN1 (STN1 subunit of CST complex)
- SYNE2 (spectrin repeat containing nuclear envelope protein 2)
- TASOR2 (transcription activation suppressor family member 2)
- TERT (telomerase reverse transcriptase)
- TFAP2B (transcription factor AP-2 beta)
- TLCD5 (TLC domain containing 5)
- TP53 (tumor protein p53)
- TPCN2 (two pore segment channel 2)
- TTC7B (tetratricopeptide repeat domain 7B)
- TYR (tyrosinase)
- TYRP1 (tyrosinase related protein 1)
